Retinal Vasculitis
Homo sapiens, DisGeNET, all sources

UMLS: C0152026
Class: Disease or Syndrome

Score below 0.1, mostly text-mined (10):
ARR3, CX3CR1, IFNB1, SAG, CCL2, CCL5, SELE, TNF, IL22, IL33
